iodoquinol
Homo sapiens, DSigDB

Evidence: ChEMBL activity

Targets (5):
- EHMT2 (euchromatic histone lysine methyltransferase 2): Potency 50118.7 nM
- HIF1A (hypoxia inducible factor 1 subunit alpha): Potency 199.5 nM
- KDM4A (lysine demethylase 4A): Potency 56234.1 nM
- KDM4E (lysine demethylase 4E): Potency 14125.4 nM
- TP53 (tumor protein p53): Potency 7943.3 nM
